# chemical compound accumulation: absent (phosphatidyl-L-serine)

Organism: Saccharomyces cerevisiae S288C
Source: Saccharomyces Genome Database phenotype annotations

Genes whose perturbation gives this phenotype (1):
- CHO1 (CDP-diacylglycerol-serine O-phosphatidyltransferase): null, classical genetics, cellular phosphatidylserine levels are undetectable PMID:41474610

Parent terms: is a chemical compound accumulation: absent
